P00029 Huntington disease
Homo sapiens, miEAA, miRWalk Pathways mature

microRNAs (175):
hsa-let-7a-5p, hsa-let-7b-5p, hsa-let-7c-5p, hsa-let-7e-5p, hsa-let-7f-5p, hsa-miR-1-3p, hsa-miR-100-5p, hsa-miR-101-3p, hsa-miR-103a-3p, hsa-miR-106b-3p, hsa-miR-106b-5p, hsa-miR-107, hsa-miR-10a-5p, hsa-miR-10b-5p, hsa-miR-1180-3p, hsa-miR-122-5p, hsa-miR-1226-3p, hsa-miR-1227-3p, hsa-miR-1229-3p, hsa-miR-124-3p, hsa-miR-125a-5p, hsa-miR-125b-5p, hsa-miR-128-3p, hsa-miR-1285-3p, hsa-miR-1295a,
hsa-miR-1296-5p, hsa-miR-1301-3p, hsa-miR-1303, hsa-miR-1307-3p, hsa-miR-130b-3p, hsa-miR-130b-5p, hsa-miR-132-3p, hsa-miR-133a-3p, hsa-miR-137-3p, hsa-miR-138-5p, hsa-miR-139-5p, hsa-miR-140-5p, hsa-miR-141-3p, hsa-miR-142-3p, hsa-miR-143-3p, hsa-miR-146a-5p, hsa-miR-146b-5p, hsa-miR-148a-3p, hsa-miR-148b-3p, hsa-miR-149-3p, hsa-miR-149-5p, hsa-miR-150-5p, hsa-miR-155-5p, hsa-miR-15a-5p, hsa-miR-15b-5p,
hsa-miR-16-5p, hsa-miR-17-3p, hsa-miR-17-5p, hsa-miR-181a-5p, hsa-miR-181b-5p, hsa-miR-181d-5p, hsa-miR-182-5p, hsa-miR-183-5p, hsa-miR-184, hsa-miR-185-5p, hsa-miR-186-5p, hsa-miR-18a-3p, hsa-miR-192-5p, hsa-miR-193a-5p, hsa-miR-193b-3p, hsa-miR-194-5p, hsa-miR-195-5p, hsa-miR-196a-5p, hsa-miR-196b-5p, hsa-miR-197-3p, hsa-miR-199a-3p, hsa-miR-19b-1-5p, hsa-miR-19b-3p, hsa-miR-200b-3p, hsa-miR-200c-3p,
hsa-miR-203a-3p, hsa-miR-204-5p, hsa-miR-205-5p, hsa-miR-20a-5p, hsa-miR-21-5p, hsa-miR-210-3p, hsa-miR-2110, hsa-miR-214-3p, hsa-miR-215-5p, hsa-miR-216a-5p, hsa-miR-22-3p, hsa-miR-221-3p, hsa-miR-222-3p, hsa-miR-224-5p, hsa-miR-23b-3p, hsa-miR-23b-5p, hsa-miR-24-3p, hsa-miR-25-3p, hsa-miR-26a-5p, hsa-miR-26b-5p, hsa-miR-27a-3p, hsa-miR-27b-3p, hsa-miR-296-3p, hsa-miR-296-5p, hsa-miR-29a-3p,
hsa-miR-29b-2-5p, hsa-miR-29b-3p, hsa-miR-29c-3p, hsa-miR-301a-3p, hsa-miR-302a-3p, hsa-miR-302b-3p, hsa-miR-302c-3p, hsa-miR-302d-3p, hsa-miR-30a-3p, hsa-miR-30a-5p, hsa-miR-30b-5p, hsa-miR-30c-2-3p, hsa-miR-30c-5p, hsa-miR-30d-5p, hsa-miR-31-5p, hsa-miR-3176, hsa-miR-320a-3p, hsa-miR-320b, hsa-miR-320c, hsa-miR-324-3p, hsa-miR-324-5p, hsa-miR-326, hsa-miR-330-3p, hsa-miR-331-3p, hsa-miR-335-5p,
hsa-miR-340-5p, hsa-miR-342-3p, hsa-miR-342-5p, hsa-miR-34a-5p, hsa-miR-361-5p, hsa-miR-365a-3p, hsa-miR-374a-5p, hsa-miR-375-3p, hsa-miR-378a-3p, hsa-miR-380-5p, hsa-miR-421, hsa-miR-423-3p, hsa-miR-423-5p, hsa-miR-425-3p, hsa-miR-429, hsa-miR-451a, hsa-miR-454-3p, hsa-miR-455-3p, hsa-miR-484, hsa-miR-485-5p, hsa-miR-501-5p, hsa-miR-504-5p, hsa-miR-505-3p, hsa-miR-519d-3p, hsa-miR-605-5p,
hsa-miR-608, hsa-miR-612, hsa-miR-615-3p, hsa-miR-644a, hsa-miR-652-3p, hsa-miR-7-5p, hsa-miR-708-5p, hsa-miR-744-5p, hsa-miR-766-3p, hsa-miR-769-3p, hsa-miR-769-5p, hsa-miR-877-3p, hsa-miR-877-5p, hsa-miR-9-5p, hsa-miR-92a-1-5p, hsa-miR-92a-3p, hsa-miR-92b-3p, hsa-miR-93-3p, hsa-miR-93-5p, hsa-miR-935, hsa-miR-96-5p, hsa-miR-99a-3p, hsa-miR-99a-5p, hsa-miR-99b-3p, hsa-miR-99b-5p
